Gene set: epidermal cell differentiation (GO:0009913)
Species: Drosophila melanogaster
Database: FlyEnrichr library GO Biological Process GeneRIF Predicted zscore
Set type: genes predicted for the term from their co-expression with genes already linked to it

Genes (32):
fj, chif, fs(1)h, Mi-2, jing, Psi, N, dlp, nito, Delta, Chro, Wnt5, Inx2, mnb, pon, CtBP, chm, ADD1, DCP2, shg, Tollo, psq, ihog, trn, Ino80,
pzg, da, fz, PDZ-GEF, PlexB, S, ed
